Organism: Homo sapiens
Source: Harmonizome dataset DisGeNET Gene-Disease Associations
Set type: disease
Association: gene-disease associations curated from genetic association studies
Measurement: genetic association by data aggregation from genome-wide association and other genetic association studies

Genes (10):
SERPINB6, ENPP3, CCR9, HACD1, SORBS1, LNPEP, CAP1, TLR4, RBFOX1, BRD4

Gene set: Wheat Hypersensitivity
Link: https://www.disgenet.org/browser/0/1/0/C0949570
